Organism: Caenorhabditis elegans
Source: Gene Ontology annotations
Aspect: biological process
Evidence codes: IBA biological aspect of ancestor; IDA direct assay; IEA electronic annotation; IGI genetic interaction; IMP mutant phenotype

Genes annotated directly (14):
- app-1 (Xaa-Pro aminopeptidase app-1): involved in, IDA PMID:25905034
- atg-18 (Autophagy-related protein 18): involved in, IMP PMID:17172799
- atg-7 (Ubiquitin-like modifier-activating enzyme ATG7): involved in, IMP PMID:17172799
- bec-1 (Beclin homolog): involved in, IMP PMID:17172799
- bli-5 (Kunitz-type protein bli-5): involved in, IDA PMID:19716386
- ced-3 (Cell death protein 3 subunit p17): involved in, IDA PMID:10764728; IDA PMID:8631956; IDA PMID:8654923; IDA PMID:9285582
- cpr-4 (Cathepsin B-like cysteine proteinase 4): involved in, IDA PMID:28723894; IBA
- cul-3 (Cullin family profile domain-containing protein;Cullin neddylation domain-containing protein;Cullin-3): involved in, IMP PMID:15988528; IMP (has input mel-26) PMID:23918937; IEA
- dcn-1 (Defective in cullin neddylation protein 1): involved in, IGI with mei-1 PMID:15988528; IMP PMID:15988528
- lgmn-1 (legumain): involved in, IEA; IBA
- lonp-1 (Lon protease homolog, mitochondrial): involved in, IMP (has input atfs-1) PMID:22700657; IEA
- mel-26 (Protein maternal effect lethal 26;Protein roadkill): involved in, IMP (has input mel-26) PMID:23918937
- ppt-1 (Palmitoyl-protein thioesterase 1): involved in, IMP PMID:15672447
- vhp-1 (Tyrosine-protein phosphatase vhp-1;protein-tyrosine-phosphatase): acts upstream of negative effect, IMP (has input rnt-1; happens during response to oxidative stress) PMID:22308034

Genes annotated directly: involved in, IBA (34):
C32B5.13 C32B5.7 cpl-1 cpr-1 cpr-2 cpr-3 cpr-5 cpr-6 cpr-9 cpz-1 cpz-2 D2030.2 F15D4.4 F16A11.1 F32H5.1 K02E7.10 K07A3.3 R07E3.1 R09F10.1 tag-196 tag-329 ubh-1 ubh-2 ubh-3 ucr-2.2
ucr-2.3 W07B8.4 Y113G7B.15 Y40H7A.10 Y51A2D.1 Y51A2D.8 Y65B4A.2 Y71H2AM.25 Y71H2AR.2

Genes annotated directly: involved in, IEA (23):
- cul-2 (Cullin-2)
- F19B2.7 (Lon proteolytic domain-containing protein)
- gba-1 (Putative glucosylceramidase 1)
- gba-2 (Putative glucosylceramidase 2)
- gba-3 (Putative glucosylceramidase 3)
- gba-4 (Putative glucosylceramidase 4)
- lonp-2 (Lon protease homolog 2, peroxisomal)
- pas-1 (Proteasome subunit alpha type-6)
- pas-2 (Proteasome subunit alpha type-2)
- pas-3 (Proteasome subunit alpha type-4)
- pas-4 (Proteasome subunit alpha type-7)
- pas-5 (Proteasome subunit alpha type-5)
- pas-6 (Proteasome subunit alpha type-1)
- pas-7 (Proteasome subunit alpha type-3)
- pbs-1 (Proteasome subunit beta)
- pbs-2 (Proteasome subunit beta)
- pbs-3 (Proteasome subunit beta type-3)
- pbs-4 (Proteasome subunit beta type-2)
- pbs-5 (Proteasome subunit pbs-5)
- pbs-6 (Proteasome subunit beta type-1)
- pbs-7 (Proteasome subunit beta)
- R13H4.6 (Lon proteolytic domain-containing protein)
- ubr-1 (E3 ubiquitin-protein ligase ubr-1)

Further genes annotated to more specific terms (287):
aip-1, apc-1, apc-10, apc-11, apc-2, ari-1.1, ari-1.2, ari-1.3, ari-1.4, ari-2, arid-1, ate-1, atx-3, B0303.4, bath-40, bath-41, bath-42, bath-44, C01G6.4, C02B8.6, C02G6.2, C04E12.4, C04E12.5, C04E6.5, C10G11.8,
C13F10.5, C14B1.3, C16C8.14, C16C8.16, C16C8.20, C16C8.4, C16D2.1, C17B7.5, C17D12.3, C17H11.6, C26B9.6, C33G3.4, C34F6.9, C47E12.3, C53A5.11, C53A5.9, C55A6.1, CD4.11, cdc-26, cdc-48.1, cdc-48.2, cdt-2, chhy-1, clpp-1, cnx-1,
crt-1, csa-1, csn-3, cul-1, cul-4, cul-5, cul-6, cup-16, cup-2, cyld-1, ddb-1, der-2, din-1, dre-1, duo-1, duo-3, ecps-1, eel-1, ego-2, elb-1, elc-1, elc-2, emb-1, emb-27, emb-30,
enpl-1, etc-1, F07A11.4, F10C2.5, F10G7.10, F14D2.11, F35B3.3, F35F10.1, F37A4.5, F44E7.4, F47D12.7, F48E8.4, F49C12.9, F49E10.4, F52C6.2, F52C6.3, F54F7.10, F56D2.2, F56D2.5, F56F11.4, F59E12.6, fbxl-1, fbxl-3, fbxo-11.2, fem-1,
fkh-9, fsn-1, fzr-1, fzy-1, gfi-3, gid-2, gid-7, gid-8, glo-4, H05L14.2, H12I13.1, hecd-1, hecw-1, herc-1, hrdl-1, hsp-3, hsp-4, inso-1, ivns-1, jamp-1, kcmf-1, kel-1, kel-10, kel-20, kel-3,
kel-8, lep-2, let-70, lin-23, lin-28, M18.6, maea-1, mans-1, mans-2, mans-3, mans-4, marc-6, mat-1, mat-3, math-33, ned-8, nhl-1, npl-4.1, npl-4.2, ntl-4, otub-2, oxi-1, par-2, pdr-1, plr-1,
png-1, psme-4, rad-23, rbpl-1, rbx-1, rbx-2, rle-1, rnf-121, rnf-145, rnf-5, rpm-1, rpn-1, rpn-10, rpn-11, rpn-12, rpn-13, rpn-2, rpn-3, rpn-6.1, rpn-6.2, rpn-7, rpn-8, rpn-9, rps-27A, rpt-1,
rpt-2, rpt-3, rpt-4, rpt-5, rpt-6, sam-4, sel-1, sel-11, siah-1, skpt-1, skr-1, skr-10, skr-14, skr-15, skr-16, skr-17, skr-18, skr-19, skr-2, skr-20, skr-21, skr-3, skr-4, skr-5, skr-6,
skr-7, spe-26, spe-48, spop-1, spsb-1, spsb-2, stam-1, such-1, sul-1, T01E8.1, T05H10.1, T20D4.3, T22F3.2, T24B8.7, T28B8.3, T28B8.4, tag-314, tli-1, toe-4, trip-4, txt-11, uba-1, ubc-1, ubc-14, ubc-16,
ubc-18, ubc-21, ubc-23, ubc-24, ubc-26, ubc-3, ubc-6, ubc-7, ubc-8, ubh-4, ubq-1, ubq-2, ubql-1, ubr-4, ubxn-2, ubxn-3, ubxn-4, ufd-1, ufd-2, ufd-3, unc-11, usp-14, usp-3, usp-33, usp-4,
usp-5, usp-50, vhl-1, vms-1, vps-22, vps-25, vps-28, vps-36, vps-37, vps-4, W04G5.4, W04G5.5, W04G5.9, W09G12.8, wdr-23, wwp-1, Y105E8A.14, Y105E8A.2, Y47H9A.1, Y48G1C.12, Y49F6B.9, Y50D4B.4, Y53G8AR.5, Y53G8AR.8, Y54E10A.11,
Y54G2A.18, Y57A10A.31, Y67D2.2, Y70C5C.1, Y71F9AL.10, Y71H2AM.3, Y82E9BR.18, Y92H12A.2, ZC506.1, zif-1, ZK688.5, zyg-11

GO term: protein catabolic process
The chemical reactions and pathways resulting in the breakdown of a protein by the destruction of the native, active configuration, with or without the hydrolysis of peptide bonds.
Identifier: GO:0030163
Synonyms: cellular protein breakdown; cellular protein catabolic process; cellular protein catabolism; cellular protein degradation; protein breakdown; protein catabolism
Parent terms: is a macromolecule catabolic process; is a protein metabolic process
Child terms with annotated genes: protein quality control for misfolded or incompletely synthesized proteins (6); glycoprotein catabolic process (20); protein catabolic process in the vacuole (1); proteasomal protein catabolic process (188); modification-dependent protein catabolic process (250); mitochondrial protein catabolic process (1); insulin catabolic process (3)
